Lop ear
Homo sapiens, Human Phenotype Ontology gene annotations

Anterior and inferior folding of the upper portion of the ear that obliterates triangular fossa and scapha.

Identifier: HP:0000394
Parent terms: is a Abnormal pinna morphology

Genes with this phenotype in their diseases (9):
- SALL1 (spalt like transcription factor 1): Townes-Brocks syndrome 1 (OMIM:107480, 1/4)
- IGBP1 (immunoglobulin binding protein 1): corpus callosum, agenesis of, with impaired intellectual development, ocular coloboma, and micrognathia (OMIM:300472, 1/2)
- SIX1 (SIX homeobox 1): BOR syndrome (ORPHA:107, frequent)
- CHD7 (chromodomain helicase DNA binding protein 7): CHARGE syndrome (OMIM:214800)
- SIX5 (SIX homeobox 5): BOR syndrome (ORPHA:107, frequent)
- C12orf57 (chromosome 12 open reading frame 57): temtamy syndrome (OMIM:218340)
- CCNQ (cyclin Q): Syndactyly-telecanthus-anogenital and renal malformations syndrome (ORPHA:140952, very frequent); syndactyly-telecanthus-anogenital and renal malformations syndrome (OMIM:300707, 4/6)
- COL5A1 (collagen type V alpha 1 chain): Ehlers-Danlos syndrome, classic type, 1 (OMIM:130000)
- EYA1 (EYA transcriptional coactivator and phosphatase 1): BOR syndrome (ORPHA:107, frequent)
